MicroRNAs in cancer
Homo sapiens, miEAA, miRPathDB KEGG mature

microRNAs (261):
hsa-miR-4999-5p, hsa-miR-181c-5p, hsa-miR-196b-3p, hsa-miR-1271-5p, hsa-miR-193a-3p, hsa-miR-203a-5p, hsa-miR-9-3p, hsa-miR-218-5p, hsa-miR-4524a-5p, hsa-miR-340-5p, hsa-miR-141-3p, hsa-miR-208b-3p, hsa-miR-619-3p, hsa-miR-24-3p, hsa-miR-203a-3p, hsa-miR-33a-5p, hsa-let-7i-5p, hsa-miR-5581-3p, hsa-miR-580-5p, hsa-miR-106b-5p, hsa-miR-200b-3p, hsa-miR-200a-3p, hsa-miR-6074, hsa-miR-30a-3p, hsa-miR-624-5p,
hsa-miR-146a-5p, hsa-miR-34a-5p, hsa-miR-33b-5p, hsa-miR-148b-3p, hsa-miR-452-5p, hsa-miR-4782-3p, hsa-miR-369-5p, hsa-miR-892b, hsa-miR-126-3p, hsa-miR-379-3p, hsa-miR-4276, hsa-miR-134-5p, hsa-miR-494-3p, hsa-miR-135a-5p, hsa-miR-34c-5p, hsa-miR-152-3p, hsa-miR-194-5p, hsa-miR-100-5p, hsa-miR-208a-3p, hsa-let-7c-5p, hsa-miR-6730-3p, hsa-miR-125a-5p, hsa-miR-3126-5p, hsa-miR-221-3p, hsa-miR-563,
hsa-miR-5588-5p, hsa-miR-663a, hsa-miR-6733-5p, hsa-miR-4643, hsa-miR-155-3p, hsa-let-7a-5p, hsa-miR-23b-3p, hsa-miR-4500, hsa-miR-124-3p, hsa-miR-325, hsa-miR-31-3p, hsa-miR-205-5p, hsa-miR-153-3p, hsa-miR-543, hsa-miR-330-3p, hsa-miR-204-5p, hsa-miR-139-5p, hsa-miR-195-3p, hsa-miR-181b-5p, hsa-miR-183-5p, hsa-miR-4458, hsa-miR-323a-3p, hsa-miR-224-5p, hsa-miR-6841-5p, hsa-miR-95-3p,
hsa-miR-630, hsa-miR-509-5p, hsa-miR-26a-5p, hsa-miR-365a-3p, hsa-miR-34b-5p, hsa-miR-107, hsa-miR-6885-3p, hsa-miR-449a, hsa-miR-664b-5p, hsa-miR-34b-3p, hsa-miR-1257, hsa-miR-146b-5p, hsa-miR-628-3p, hsa-miR-196a-5p, hsa-miR-1-5p, hsa-miR-4790-5p, hsa-miR-96-5p, hsa-miR-21-5p, hsa-miR-708-5p, hsa-miR-4315, hsa-miR-191-5p, hsa-miR-1255b-5p, hsa-miR-6761-3p, hsa-miR-1268b, hsa-miR-4680-3p,
hsa-miR-196b-5p, hsa-miR-4795-5p, hsa-miR-301a-5p, hsa-miR-1199-3p, hsa-miR-574-3p, hsa-miR-30d-3p, hsa-miR-182-5p, hsa-miR-2054, hsa-miR-129-2-3p, hsa-miR-93-5p, hsa-miR-101-3p, hsa-miR-20a-5p, hsa-miR-200b-5p, hsa-miR-1233-5p, hsa-miR-6838-5p, hsa-miR-22-3p, hsa-miR-4720-5p, hsa-miR-4524b-5p, hsa-miR-4718, hsa-miR-744-5p, hsa-miR-20b-5p, hsa-miR-585-3p, hsa-miR-3648, hsa-miR-4637, hsa-miR-27b-3p,
hsa-miR-541-5p, hsa-miR-144-3p, hsa-miR-144-5p, hsa-miR-29c-3p, hsa-miR-6739-5p, hsa-miR-3134, hsa-miR-7853-5p, hsa-miR-27a-3p, hsa-miR-145-5p, hsa-miR-3158-5p, hsa-miR-200c-5p, hsa-miR-6818-5p, hsa-miR-448, hsa-miR-497-5p, hsa-miR-29b-3p, hsa-miR-29a-3p, hsa-miR-30c-5p, hsa-miR-16-2-3p, hsa-miR-6875-5p, hsa-miR-509-3-5p, hsa-miR-98-5p, hsa-miR-195-5p, hsa-miR-490-5p, hsa-miR-424-5p, hsa-miR-193b-3p,
hsa-miR-3153, hsa-miR-142-5p, hsa-miR-135b-5p, hsa-miR-1-3p, hsa-miR-378a-3p, hsa-miR-133b, hsa-let-7c-3p, hsa-miR-451a, hsa-miR-5682, hsa-miR-1255a, hsa-miR-18b-5p, hsa-miR-18a-5p, hsa-miR-433-3p, hsa-miR-499a-5p, hsa-miR-7845-5p, hsa-miR-125b-1-3p, hsa-miR-4720-3p, hsa-miR-10b-5p, hsa-miR-1537-5p, hsa-miR-491-5p, hsa-miR-3144-3p, hsa-miR-29b-1-5p, hsa-miR-3529-3p, hsa-miR-206, hsa-miR-223-3p,
hsa-miR-376c-3p, hsa-miR-425-5p, hsa-miR-518c-3p, hsa-let-7b-5p, hsa-miR-16-1-3p, hsa-miR-429, hsa-miR-199a-3p, hsa-miR-181a-5p, hsa-miR-92a-3p, hsa-miR-6734-3p, hsa-miR-138-5p, hsa-miR-492, hsa-miR-3609, hsa-miR-572, hsa-miR-145-3p, hsa-let-7f-5p, hsa-miR-5681b, hsa-miR-326, hsa-miR-718, hsa-miR-19a-3p, hsa-miR-200c-3p, hsa-miR-148a-3p, hsa-miR-449b-5p, hsa-miR-148b-5p, hsa-miR-106a-5p,
hsa-miR-143-3p, hsa-miR-6871-3p, hsa-miR-31-5p, hsa-miR-5572, hsa-miR-133a-5p, hsa-miR-19b-1-5p, hsa-miR-132-3p, hsa-miR-4799-3p, hsa-let-7a-3p, hsa-miR-17-5p, hsa-miR-32-5p, hsa-miR-198, hsa-miR-1181, hsa-miR-512-5p, hsa-miR-487b-3p, hsa-miR-133a-3p, hsa-miR-3148, hsa-let-7e-5p, hsa-miR-15b-5p, hsa-miR-29c-5p, hsa-miR-140-5p, hsa-miR-222-3p, hsa-miR-4632-3p, hsa-let-7g-5p, hsa-miR-339-3p,
hsa-miR-7-5p, hsa-miR-17-3p, hsa-miR-202-3p, hsa-miR-15a-5p, hsa-miR-1268a, hsa-miR-4418, hsa-miR-6874-3p, hsa-miR-1263, hsa-miR-200a-5p, hsa-miR-199a-5p, hsa-miR-185-5p, hsa-miR-155-5p, hsa-let-7d-5p, hsa-miR-24-2-5p, hsa-miR-130a-3p, hsa-miR-380-5p, hsa-miR-128-3p, hsa-miR-125b-5p, hsa-miR-9-5p, hsa-miR-503-5p, hsa-miR-16-5p, hsa-miR-4691-3p, hsa-miR-184, hsa-miR-211-5p, hsa-miR-30e-3p,
hsa-miR-34a-3p, hsa-miR-219a-5p, hsa-miR-214-3p, hsa-miR-519d-3p, hsa-miR-105-5p, hsa-miR-504-5p, hsa-miR-581, hsa-miR-25-3p, hsa-miR-646, hsa-miR-30a-5p, hsa-miR-21-3p
